Organism: Homo sapiens
Source: GenCC gene-disease validity submissions

Genes (1):
- PPIB (peptidylprolyl isomerase B): moderate (autosomal recessive, Ambry Genetics); strong (autosomal recessive, Labcorp Genetics (formerly Invitae)) PMID:19781681 PMID:19997487; strong (autosomal recessive, PanelApp Australia) PMID:19781681 PMID:32392875

Disease: osteogenesis imperfecta type 9
Identifier: MONDO:0009805
